# signaling receptor complex

Organism: Danio rerio
Source: Gene Ontology annotations
Aspect: cellular component
Evidence codes: IBA biological aspect of ancestor; IEA electronic annotation

Any protein complex that binds a signaling molecule such as a hormone, neurotransmitter, molecular pattern recognition receptor (PAMPs and DAMPS), or an intracellular messenger to initiate a change in cell function.

Genes annotated directly: part of, IEA (6):
- notch2 (notch receptor 2)
- traf2b (Tnf receptor-associated factor 2b)
- tgfbr2l (transforming growth factor beta receptor-like)
- traf2a (Tnf receptor-associated factor 2a)
- tgfbr2b (transforming growth factor beta receptor 2b)
- lrp2a (low density lipoprotein receptor-related protein 2a)

Genes annotated directly: part of, IBA (64):
alk, amn, bmpr2a, csf1ra, csf1rb, ddr1, ddr2a, ddr2b, ek1, epha2b, epha4a, ephb3a, ephb4a, ephb4b, ephb6, erbb3a, fgfr1a, fgfr1b, fgfr2, fgfr3, fgfr4, flt4, gfra2a, gfra2b, gfra4b,
gfral, gpr37a, gpr37b, gpr37l1a, gpr37l1b, gpr61, gprc5ba, kctd12b, kdr, kdrl, kita, kitb, lifra, lrp1ba, lrp2b, ltk, mertka, mst1ra, ntrk1, ntrk2b, ntrk3a, ntrk3b, pdgfra, pdgfrb, pla2r1,
prlra, prlrb, ptprb, ptprh, ror1, ror2, ryk, si:ch211-112c15.8, si:ch211-167j9.5, si:ch211-214p13.9, si:ch73-383l1.1, si:ch73-40a2.1, tek, tyro3

Further genes annotated to more specific terms (117):
abhd6a, abhd6b, acvr1ba, acvr1bb, acvr1c, acvr1l, acvr2bb, acvrl1, arnt, arnt2, bmal1b, bmal2, cacng2b, cacng3b, cacng4b, cacng5a, cacng7a, cacng8a, cacng8b, cd44a, cd44b, cd79a, cd79b, chrna1, chrna10b,
chrna11, chrna2b, chrna4a, chrna8, chrnb1l, chrnb2, chrnb4, chrnb5a, chrne, chrng, gabbr1a, gabbr1b, gabbr2, gabra1, gabra2a, gabra5, gabra6a, gabra6b, gabrb1, gabrb2a, gabrb3, gabrb4, gabrd, gabrg1, gabrr1,
gabrr2a, gabrr3b, gpr156, gria2a, gria3b, grid1a, grid1b, grid2, grik1a, grik1b, grik2, grik3, grik4, grik5, grik6, grin1a, grin1b, grin2aa, grin2ab, grin2ba, grin2bb, grin2ca, grin2cb, grin2da, grin2db,
hsp90ab1, igf1rb, itga1, itga10, itga11a, itga11b, itga2.2, itga2.3, itga3a, itga4, itga6a, itga6l, itga7, itga8, itga9, itgae.2, itgam.1, itgam.2, itgam.3, itgb1a, itgb2, itgb5, itgb6, plxna1a, plxna2,
plxna3, plxna4, plxnb1a, plxnb1b, plxnb3, plxnc1, shisa9a, shisa9b, si:ch211-251b21.1, si:ch211-264f5.8, si:dkey-283b1.7, tlr4al, tlr4ba, tlr4bb, tradd, vwc2l, zmp:0000001082

Identifier: GO:0043235
Parent terms: is a protein-containing complex
Child terms with annotated genes: semaphorin receptor complex (8); tumor necrosis factor receptor superfamily complex (1); aryl hydrocarbon receptor complex (5); macrophage migration inhibitory factor receptor complex (2); lipopolysaccharide receptor complex (3); plasma membrane signaling receptor complex (85); GABA receptor complex (14)
